Organism: Candidozyma auris
Source: Gene Ontology annotations
Aspect: molecular function
Evidence codes: IEA electronic annotation

Genes annotated directly: enables, IEA (34):
- CJI97_003787
- B9J08_001224
- B9J08_003713
- NCP1 (NADPH--hemoprotein reductase)
- CJI97_000872
- B9J08_000854
- B9J08_004838
- B9J08_005018
- CJI97_004742
- CJI97_004120
- CJI97_002837
- CJI97_004615
- CJI97_001382
- CJI97_004130
- B9J08_004840
- B9J08_003901
- CJI97_004613
- B9J08_002782
- B9J08_003329
- B9J08_003122
- B9J08_000613
- B9J08_001535
- B9J08_002413
- CJI97_004614
- CJI97_001957
- CJI97_003194
- B9J08_000874
- CJI97_004612
- CJI97_003404
- B9J08_000487
- CJI97_001952
- B9J08_002408
- CJI97_001797
- B9J08_004839

GO term: FMN binding
Binding to flavin mono nucleotide. Flavin mono nucleotide (FMN) is the coenzyme or the prosthetic group of various flavoprotein oxidoreductase enzymes.
Identifier: GO:0010181
Synonyms: flavin mononucleotide binding
Parent terms: is a ribonucleotide binding; is a anion binding
